Organism: Homo sapiens
Source: Harmonizome dataset Achilles Cell Line Gene Essentiality Profiles
Set type: cell line
Association: gene-cell line associations by sensitivity of cell line to gene knockdown
Measurement: relative cell proliferation

Increased fitness (184):
MAD1L1, ETV6, DEFB1, SUOX, AZIN1, GATAD2A, RXFP4, ZNF273, OSTM1, ZNF148, ALG1L1P, FH, AP1S2, IFT54, OR3A3, CHD2, PAK2, CDH5, BMP2, LIPE, ARSL, SALL1, SPATA8, TMED2, CSTB,
HOXC8, OR1S2, ATF6, ATP1A2, NR1H4, FGD4, GPR132, NUAK1, UGP2, ARHGEF12, RAB9A, A2ML1, KCNH7, NLGN4X, OR1S1, ZNF554, ADAMTS6, MAPK9, HSD11B2, DDX49, DDB2, ALG1L2, ADIPOR2, DRP2, FCGBP,
GRK4, CD109, FBXO9, DNAJC12, RBKS, ZNF780B, XPR1, MYEF2, CALB1, DYNLL1, CDH6, CALM2, USP18, KRT85, ARL9, ACADL, PPP1R7, CEACAM1, ZNF624, SLC39A12, PSKH2, UBL4A, CD274, XPNPEP3, APOBEC3F,
SP4, PSMD4, PLAGL2, ZNF32, KDR, GPX6, APOA5, ARID3A, ALDOC, ATF7IP2, GOLGA4, COL13A1, KCMF1, PPP2R2D, GAP43, YBX1, NAT8B, CIB4, COX10, GMIP, HPCAL1, OR8G5, BAG6, CTPS2, ILF2,
CAPN2, IL17RC, ME2, ACBD3, CXCL1, TRIM25, ABCB1, NDUFV2, PARP8, GTF3C3, KRT75, RAB15, CIB2, CSF2, SDR16C5, PGK2, CLK1, ENPP3, MELK, VILL, ZNF714, CAPN5, PLCB2, AFP, MDH1,
DCP1B, ZEB2, PSEN2, NFATC3, GBA2, PRKCQ, TAP2, RGS16, CABP5, MIB2, DTX3L, ENTPD3, SLC27A5, PCDH15, CLASP1, MC3R, LMO1, KIF1B, FASN, ZNF595, RASSF3, GPR22, MAP3K14, TUBB, MERTK,
MUC7, PCGF6, WT1, PEX3, LUC7L2, SLC22A7, CXCL16, TGM5, GDPD2, IGF1, PDE6D, ZNF207, FRMPD2, KCNK4, POU4F3, GPR83, ANGPT2, UBL3, NUP153, TRMT1, PFAS, SSX8P, CPSF3, EOMES, LYAR,
PECAM1, PPP2CA, CIITA, DRC8, VTI1A, FER, CLCA3P, EPHA7, ARG2

Decreased fitness (199):
TCF4, GH1, EFNA3, RASL10A, SQOR, EHHADH, CASP6, PLS3, EPHB1, FOXD1, EGFL7, RGL4, ELP4, ERCC2, CCL21, KCNJ5-AS1, ADRM1, PACSIN1, ENC1, PPRC1, ZNF230, CPE, USP54, GALR2, PPP4C,
PDHA2, PPP1R14C, RHCE, SMARCC1, ARFGAP3, KCNN1, FGF8, OTUB2, BCKDHA, KCNE1, CD207, PRDM7, UGT2B28, RHD, FADS6, CYP21A1P, VSX2, AGFG1, SLC19A2, SUB1, SAE1, LTBR, MOS, ASPH, DNAH5,
KRT12, SCNN1G, EGLN2, IDI1, SLC34A2, DUX3, ZNF711, FBXW11, LRP6, ZNF160, NDUFAF1, DEFA3, ANPEP, SRRM1, PPP2R3B, ROCK2, UBE2J2, ICAM4, REEP6, AUP1, POMC, CABP4, ZNF101, IFNA17, ATP6V1H,
SERPINA2, ZKSCAN1, CEACAM3, PTGIR, FRK, MICU1, HNRNPA2B1, CARD9, NAT10, KAT5, CCL24, WHR1, ZNF655, TCEA3, JUP, IRGC, SPRED2, RPS18, TNNC2, MAFK, PRKN, AP3S2, IGFBP5, POLD4, PCYOX1,
TNK2, ELL, UGGT1, MTHFD1L, BCAS2, MFHAS1, GMDS, RAP1B, OR2AK2, SNRPC, SLC39A5, MYC, H3C1, CCT2, TCF7, JDP2, CD320, HCN3, SEC22C, PLXND1, MTHFR, PPFIA1, RBMX, TREML2, SNRPA,
MMP24, HAUS1, GCH1, TPSG1, CSNK1E, PAQR8, EIF6, WNT7B, MT3, KLRA1P, NUDT6, GAPDH, LIMS1, RAX, URI1, DPP4, RAB43, EMD, PAPSS2, HSPA8, SYT11, GPR31, KRT6C, ADH1A, MNT,
TBX3, MED13L, DLL3, CENPF, SP5, CYP21A2, MMP14, PSMC6, TXNDC15, SIN3A, SLC25A27, SNRPE, FLG2, B4GALNT4, KAT8, PRDM5, RPP40, RNF39, NQO1, SON, RTP1, TAF8, SBK1, SLC6A4, HUNK,
SPRY4, ASGR1, LOC442028, EZH2, RBMXL1, MS4A7, SMARCB1, VHL, SCGB1A1, SLIT2, RBBP4, OVCA2, PRMT1, SOD3, DNAJC8, F2, CARS1, CHML, CDH7, FANCD2, ATP2C1, SLC45A2, PPP1R15B, U2SURP

Gene list: LK2
A immortal human cell line cell that has the characteristics: Human lung squamous cell carcinoma cell line.TKG0494 (Deposited from Tohoku Univ.). (Cell Line Ontology, CLO_0050064)
